Gene set: desmoid tumors
Species: Homo sapiens
Database: Harmonizome dataset GAD Gene-Disease Associations
Description: Benign, slow-growing tumors without any metastatic potential. Despite their benign nature, they can damage nearby structures causing organ dysfunction. Histologically they resemble low-grade fibrosarcomas, but they are very locally aggressive and tend to recur even after complete resection. There is a tendency for recurrence in the setting of prior surgery and the most common localisation of these tumors is intraabdominal from smooth muscle cells of the instestine. (Human Phenotype Ontology, HP_0100245)
Set type: disease
Association: gene-disease associations curated from genetic association studies
Measurement: genetic association by data aggregation from genome-wide association and other genetic association studies

Genes (1):
APC
